Gene set: Human adenovirus 7 pIIIa
Species: Homo sapiens
Database: Enrichr library Virus-Host PPI P-HIPSTer 2020
Set type: human proteins that interact, or are predicted to interact, with a virus or viral protein
Resource: http://phipster.org/

Genes (21):
- YWHAZ (tyrosine 3-monooxygenase/tryptophan 5-monooxygenase activation protein zeta)
- HSPA4 (heat shock protein family A (Hsp70) member 4)
- ATM (ATM serine/threonine kinase)
- YWHAQ (tyrosine 3-monooxygenase/tryptophan 5-monooxygenase activation protein theta)
- CTNNB1 (catenin beta 1)
- YWHAB (tyrosine 3-monooxygenase/tryptophan 5-monooxygenase activation protein beta)
- STAT1 (signal transducer and activator of transcription 1)
- YWHAG (tyrosine 3-monooxygenase/tryptophan 5-monooxygenase activation protein gamma)
- SRC (SRC proto-oncogene, non-receptor tyrosine kinase)
- BAG3 (BAG cochaperone 3)
- ESR1 (estrogen receptor 1)
- BRCA1 (BRCA1 DNA repair associated)
- APP (amyloid beta precursor protein)
- SFN (stratifin)
- YWHAE (tyrosine 3-monooxygenase/tryptophan 5-monooxygenase activation protein epsilon)
- EP300 (EP300 lysine acetyltransferase)
- YWHAH (tyrosine 3-monooxygenase/tryptophan 5-monooxygenase activation protein eta)
- TRIB3 (tribbles pseudokinase 3)
- UBC (ubiquitin C)
- GRB2 (growth factor receptor bound protein 2)
- STAT3 (signal transducer and activator of transcription 3)
